Nrd1 complex
Aspergillus nidulans FGSC A4, Gene Ontology annotations

A complex that functions in transcription termination of RNA polymerase II transcribed non-coding RNAs. This complex interacts with the carboxy-terminal domain (CTD) of PolII and the terminator sequences in the nascent RNA transcript. In yeast this complex consists of Nrd1p, Nab3p, and Sen1p.

Identifier: GO:0035649
Parent terms: is a protein-containing complex
Aspect: cellular component
Evidence codes: IBA biological aspect of ancestor

Genes annotated directly (1):
- ANIA_10574 (U6 snRNP complex subunit PRP24): part of, IBA
